# Infarction Of Spinal Cord

Organism: Homo sapiens
Source: Harmonizome dataset DisGeNET Gene-Disease Associations
Set type: disease
Association: gene-disease associations curated from genetic association studies
Measurement: genetic association by data aggregation from genome-wide association and other genetic association studies

Genes (11):
- AGO2 (argonaute RISC catalytic component 2)
- AQP4 (aquaporin 4)
- ARSA (arylsulfatase A)
- CD6 (CD6 molecule)
- F2 (coagulation factor II, thrombin)
- KLK3 (kallikrein related peptidase 3)
- MTHFR (methylenetetrahydrofolate reductase)
- NPEPPS (aminopeptidase puromycin sensitive)
- PLAG1 (PLAG1 zinc finger)
- PROS1 (protein S)
- PSAT1 (phosphoserine aminotransferase 1)

Link: https://www.disgenet.org/browser/0/1/0/C2314994
